Gene list: Parapsoriasis
Species: Homo sapiens
Database: Enrichr library Rare Diseases AutoRIF Gene Lists
Set type: genes associated with a disease
Resource: https://amp.pharm.mssm.edu/geneshot/

Genes (85):
- ACR (acrosin)
- ALK (ALK receptor tyrosine kinase)
- ALPP (alkaline phosphatase, placental)
- ATIC (5-aminoimidazole-4-carboxamide ribonucleotide formyltransferase/IMP cyclohydrolase)
- BAD (BCL2 associated agonist of cell death)
- BCR (BCR activator of RhoGEF and GTPase)
- BID (BH3 interacting domain death agonist)
- C3 (complement C3)
- C9 (complement C9)
- CAST (calpastatin)
- CCL17 (C-C motif chemokine ligand 17)
- CCL18 (C-C motif chemokine ligand 18)
- CCR4 (C-C motif chemokine receptor 4)
- CD14 (CD14 molecule)
- CD163 (CD163 molecule)
- CD19 (CD19 molecule)
- CD1A (CD1a molecule)
- CD2 (CD2 molecule)
- CD209 (CD209 molecule)
- CD4 (CD4 molecule)
- CD44 (CD44 molecule (IN blood group))
- CD5 (CD5 molecule)
- CD68 (CD68 molecule)
- CD69 (CD69 molecule)
- CD7 (CD7 molecule)
- CD79A (CD79a molecule)
- CD79B (CD79b molecule)
- CDKN1A (cyclin dependent kinase inhibitor 1A)
- CFP (complement factor properdin)
- CIC (capicua transcriptional repressor)
- CSK (C-terminal Src kinase)
- CTAGE1 (cutaneous T cell lymphoma-associated antigen 1)
- CXCL12 (C-X-C motif chemokine ligand 12)
- CXCR3 (C-X-C motif chemokine receptor 3)
- FAS (Fas cell surface death receptor)
- FASLG (Fas ligand)
- FCGR1A (Fc gamma receptor Ia)
- FES (FES proto-oncogene, tyrosine kinase)
- FOXP3 (forkhead box P3)
- G6PD (glucose-6-phosphate dehydrogenase)
- GATA3 (GATA binding protein 3)
- GNLY (granulysin)
- GSS (glutathione synthetase)
- GZMB (granzyme B)
- HECA (HECA ribonucleoprotein granule regulator)
- HLA-A (major histocompatibility complex, class I, A)
- HLA-B (major histocompatibility complex, class I, B)
- HLA-DQB1 (major histocompatibility complex, class II, DQ beta 1)
- HLA-DRB1 (major histocompatibility complex, class II, DR beta 1)
- HP (haptoglobin)
- ICAM1 (intercellular adhesion molecule 1)
- IL10 (interleukin 10)
- IL15 (interleukin 15)
- IL2 (interleukin 2)
- ITCH (itchy E3 ubiquitin protein ligase)
- KIT (KIT proto-oncogene, receptor tyrosine kinase)
- KY (kyphoscoliosis peptidase)
- LAT (linker for activation of T cells)
- LIF (LIF interleukin 6 family cytokine)
- LPP (LIM domain containing preferred translocation partner in lipoma)
- MCM7 (minichromosome maintenance complex component 7)
- MICA (MHC class I polypeptide-related sequence A)
- MKI67 (marker of proliferation Ki-67)
- MMP12 (matrix metallopeptidase 12)
- MSN (moesin)
- MX1 (MX dynamin like GTPase 1)
- NODAL (nodal growth differentiation factor)
- NOS2 (nitric oxide synthase 2)
- PCNA (proliferating cell nuclear antigen)
- PDC (phosducin)
- POMC (proopiomelanocortin)
- SPR (sepiapterin reductase)
- SSX4 (SSX family member 4)
- TARS1 (threonyl-tRNA synthetase 1)
- TES (testin LIM domain protein)
- TG (thyroglobulin)
- TIA1 (TIA1 cytotoxic granule associated RNA binding protein)
- TIAL1 (TIA1 cytotoxic granule associated RNA binding protein like 1)
- TLR2 (toll like receptor 2)
- TLR4 (toll like receptor 4)
- TLR9 (toll like receptor 9)
- TNF (tumor necrosis factor)
- TOX (thymocyte selection associated high mobility group box)
- TSGA10 (testis specific 10)
- TTPA (alpha tocopherol transfer protein)
